Set: rpa2
Organism: Homo sapiens
Source: Harmonizome dataset GeneRIF Biological Term Annotations
Set type: biological term
Association: gene-biological term associations from literature-supported statements describing functions of genes
Measurement: association by literature curation
replication protein A2, 32kDa.  (NCBI Entrez Gene Database, 6118)

Genes (12):
ATR, CCND1, EIF3A, MEN1, PALB2, PPP4C, PPP4R2, PRKDC, RFWD3, RPA1, RPA2, UNG
